MXD3 (MAX dimerization protein 3)
Homo sapiens, ChEA3 tissue library, colon

Content: genes co-expressed with the factor in samples of this tissue

Co-expressed genes (300):
IKBKG, AGTRAP, SDR39U1, UNC119, RNF126, GALK1, STARD3, THAP7, OXLD1, UNK, PRMT7, ANAPC11, SMIM29, MIIP, MED30, HSPBP1, ANKRD39, PABPN1, NCBP2AS2, EFNA4, SIGIRR, IGHMBP2, GPR108, POLR2L, DPP3,
C19orf25, AIF1, HINT2, INTS15, MRPL4, LTC4S, LHPP, TZMP1, ATP6V1F, RCE1, ABHD14A, ADPGK, ZBTB49, LSM2, SCAMP3, NICOL1, CKLF, TMX2-CTNND1, POLE4, LRPAP1, TCIRG1, IMP3, TRMU, CD320, GSTP1,
MED31, HGH1, RNF181, ADCK5, IDUA, AGK, GIMAP1, MAIP1, IKBKB, DEDD, RWDD3, U2AF1, NUDT8, GAPDHP2, SMIM22, PPP1CA, GAPDHP63, NDUFC1, LRRC47, PEX11G, MED10, SMUG1, KRT8P43, BSCL2, HSD17B10,
PIP4P2, DHRS7B, SPATC1L, HAGH, SCO2, TNFRSF25, SDF2L1, POLR2G, DYNLT2B, KRT84, ARFRP1, DCTPP1, IL9R, TPM3P1, NOXO1, NOG, CCDC107, GAPDHP40, RPL35, IFI27L2, NEUROD2, CNFN, APOBEC3D, TMEM126A, BCKDHA,
IL2RG, MRPS18C, DCXR, TFF3, TMED9, MTCO1P15, ZSWIM4, IGSF8, RP5-878I13.1, COX8A, SIGLEC7, CNPY3, TYROBP, ING2, SLC38A12, BOLA2B, KIAA0513, BST1, HSD17B1, ZMAT5, SNRPF, TMEM35B, CD300LF, PPIB, TUT1,
PCYOX1L, RPLP2, ANXA2P2, GRK2, ABI3, FCHO1, TMEM42, RP5-862P8.3, IGFALS, KRTCAP2, SH3BP1, ELOB, FAAH, UQCR10, TMA16, SNAP23P1, TOR1A, TIMM10B, RNF130, RNF121, MRPL32, TMCO6, KRT8P34, SNAPC5, SPSB1,
NPEPL1, TMEM131L, TMEM25, ARV1, LSM4, XYLT2, AAMP, NDUFB2, RBM42, ATP5PO, STK40, REX1BD, PDE6G, CLVS1, EDEM2, RABAC1, NDUFB4P1, COX16, YWHAZP4, POLR3GL, CIB1, GLI4, RPL36AL, MARK2, TRAV1-1,
IL31RA, CSTF1, GEMIN7, GOLGA2P10, COX7A2, ANKZF1, PSMG2, OCEL1, SIK3, SPTSSA, TPT1P2, CUTA, ATP5MG, IGKV1-12, TMEM234, SLC66A3, SPDEF, PRR34, VRK3, BAIAP3, PSMB10, CYBC1, AC096664.1, TTC7A, C1QTNF12,
ARL8A, TMEM185A, WDR20, PCSK1N, OCIAD2, RP11-16L9.1, SIT1, SLC27A3, CDA, CD7, C15orf61, FAM174C, BRMS1, SHLD3, SNAPIN, TOR3A, THAP3, DGCR6, AC091633.2, ACTR1B, MANBAL, DHRSX, IER3IP1, ZNF688, HLA-F,
PRRT3, ERICH1, KRT8P50, MCUB, CDC123, HEATR3, SHPK, UBA3, PSMB5, TMEM186, CASP9, RP11-1021N1.1, TEFM, CREB3L4, METTL25, PLA2G10, FOXS1, C11orf52, ATP6V1G1, SHKBP1, PIP5KL1, MRPS6, STRA13, TMEM102, NDUFS8,
RAB19, ACOX3, SLC26A6, CH507-42P11.1, TMEM11, ELMO3, MTCO2P12, PCMT1, LEMD3, MESD, ESPNP, ZNF580, GADD45G, SLC49A3, NAGK, MDP1, SP2, GOT2, CYC1, BPGM, IL32, RP11-567M21.3, CD3E, CCDC34, AC108479.2,
AC006509.7, HDAC5, BLNK, FLT3LG, AC007325.4, SELPLG, CTSW, ZNF596, CDIP1, CLYBL, RP11-599B13.6, WDR48, KRT18P34, NCF1, IGKV6D-21, PTPRCAP, NKX3-1, PPM1N, PTPN23, RP11-154D6.2, VPS33B, CAMKK1, HSPE1, KIF22, GAPDHP70
